# cerebrovascular disease

Organism: Homo sapiens
Source: Rat Genome Database disease ontology annotations
Further genes annotated only to more specific terms: 1046
Evidence codes: EXP inferred from experiment; IAGP association of genotype and phenotype; IDA direct assay; IEP expression pattern

An vascular disease that is characterized by dysfunction of the blood vessels supplying the brain.

Genes annotated directly (21):
- AGT (angiotensinogen): susceptibility, IAGP PMID:17220293
- AGTR1 (angiotensin II receptor type 1): susceptibility, IAGP PMID:16109907
- APOE (apolipoprotein E): susceptibility, IAGP PMID:17376122
- CRP (C-reactive protein): EXP from CTD PMID:29114965
- CXCL10 (C-X-C motif chemokine ligand 10): EXP from CTD PMID:29114965
- EDN1 (endothelin 1): EXP from CTD PMID:17578707
- G6PD (glucose-6-phosphate dehydrogenase): IDA PMID:26072930
- GLCE (glucuronic acid epimerase): IAGP PMID:27699767
- GPX3 (glutathione peroxidase 3): susceptibility, IEP PMID:34869693
- GRP (gastrin releasing peptide): IEP PMID:30146822
- IL17A (interleukin 17A): EXP from CTD PMID:29114965
- IL1RN (interleukin 1 receptor antagonist): EXP from CTD PMID:29114965
- KRIT1 (KRIT1 ankyrin repeat containing): IAGP from ClinVar PMID:25741868
- LMNA (lamin A/C): IAGP PMID:16117820
- MBP (myelin basic protein): EXP from CTD PMID:15159442
- NR1H3 (nuclear receptor subfamily 1 group H member 3): susceptibility, IAGP PMID:21903943
- P2RY12 (purinergic receptor P2Y12): IAGP PMID:15933261
- PLAU (plasminogen activator, urokinase): EXP from CTD PMID:1265806
- POLG (DNA polymerase gamma, catalytic subunit): IAGP from ClinVar PMID:11431686
- SELE (selectin E): IAGP PMID:16843446
- SERPINA3 (serpin family A member 3): IAGP from ClinVar; IAGP from ClinVar PMID:24033266; IAGP from ClinVar PMID:25741868

Identifier: DOID:6713
Synonyms: brain vascular disorder; brain vascular disorders; cerebrovascular diseases; cerebrovascular disorder; cerebrovascular disorders; cerebrovascular insufficiencies
Parent terms: is a vascular disease; is a brain disease
Child terms with annotated genes: stroke (472); cerebral cavernous malformation (14); brain small vessel disease (64); basal ganglia cerebrovascular disease (2); periventricular leukomalacia (53); intracranial arterial disease (313); Sneddon syndrome (2); intracranial vasospasm (9); brain ischemia (652); carotid artery disease (162); brain infarction (326); intracranial embolism (1); central nervous system vasculitis (29); occlusion precerebral artery (1); cerebrovascular benign neoplasm (1); vascular dementia (68); Cerebrovascular Trauma (73); Intracranial Hemorrhages (197); Hereditary Angiopathy with Nephropathy, Aneurysms, and Muscle Cramps (1); Intracranial Embolism and Thrombosis (24)
